Set: TG(18:3(9Z,12Z,15Z)/22:6(4Z,7Z,10Z,13Z,16Z,19Z)/20:4(8Z,11Z,14Z,17Z))
Species: Homo sapiens
Database: Harmonizome dataset HMDB Metabolites of Enzymes
Link: http://www.hmdb.ca/metabolites/HMDB55346
Set type: metabolite
Association: protein-metabolite associations by manual literature curation
Measurement: association by literature curation

Genes (34):
- MOGAT3 (monoacylglycerol O-acyltransferase 3)
- P4HB (prolyl 4-hydroxylase subunit beta)
- LIPC (lipase C, hepatic type)
- MTTP (microsomal triglyceride transfer protein)
- PNPLA4 (patatin like domain 4, phospholipase and triacylglycerol lipase)
- LIPA (lipase A, lysosomal acid type)
- MGLL (monoglyceride lipase)
- CD36 (CD36 molecule (CD36 blood group))
- MOGAT2 (monoacylglycerol O-acyltransferase 2)
- CPT1A (carnitine palmitoyltransferase 1A)
- CEL (carboxyl ester lipase)
- CPT2 (carnitine palmitoyltransferase 2)
- APOB (apolipoprotein B)
- LIPG (lipase G, endothelial type)
- SLC27A1 (solute carrier family 27 member 1)
- LPL (lipoprotein lipase)
- CES1 (carboxylesterase 1)
- APOC3 (apolipoprotein C3)
- PLB1 (phospholipase B1)
- APOE (apolipoprotein E)
- PNLIP (pancreatic lipase)
- PNPLA3 (patatin like domain 3, 1-acylglycerol-3-phosphate O-acyltransferase)
- PNLIPRP1 (pancreatic lipase related protein 1)
- LIPF (lipase F, gastric type)
- APOA1 (apolipoprotein A1)
- MOGAT1 (monoacylglycerol O-acyltransferase 1)
- APOA4 (apolipoprotein A4)
- LIPE (lipase E, hormone sensitive type)
- CETP (cholesteryl ester transfer protein)
- DGAT2 (diacylglycerol O-acyltransferase 2)
- PNLIPRP2 (pancreatic lipase related protein 2 (gene/pseudogene))
- CPT1B (carnitine palmitoyltransferase 1B)
- DGAT1 (diacylglycerol O-acyltransferase 1)
- APOA5 (apolipoprotein A5)
